Organism: Mus musculus
Source: Enrichr library MGI Mammalian Phenotype Level 4 2024
Set type: genes associated with a phenotype
Resource: http://www.informatics.jax.org/

Genes (99):
- Abcg8 (ATP binding cassette subfamily G member 8)
- Acadl (acyl-Coenzyme A dehydrogenase, long-chain)
- Adcyap1 (adenylate cyclase activating polypeptide 1)
- Adipoq (adiponectin, C1Q and collagen domain containing)
- Agtrap (angiotensin II, type I receptor-associated protein)
- Aldh2 (aldehyde dehydrogenase 2, mitochondrial)
- Angptl6 (angiopoietin-like 6)
- Ank2 (ankyrin 2, brain)
- Ankrd26 (ankyrin repeat domain 26)
- Ap2a2 (adaptor-related protein complex 2, alpha 2 subunit)
- Ap4e1 (adaptor-related protein complex AP-4, epsilon 1)
- Apc (APC, WNT signaling pathway regulator)
- Arrb2 (arrestin, beta 2)
- Bco1 (beta-carotene oxygenase 1)
- Bmal1 (basic helix-loop-helix ARNT like 1)
- Bscl2 (BSCL2 lipid droplet biogenesis associated, seipin)
- C1qtnf2 (C1q and tumor necrosis factor related protein 2)
- C3 (complement component 3)
- Ca7 (carbonic anhydrase 7)
- Cavin1 (caveolae associated 1)
- Ccdc120 (coiled-coil domain containing 120)
- Ccdc80 (coiled-coil domain containing 80)
- Ces1g (carboxylesterase 1G)
- Col18a1 (collagen, type XVIII, alpha 1)
- Cpt1a (carnitine palmitoyltransferase 1a, liver)
- Csf2 (colony stimulating factor 2 (granulocyte-macrophage))
- Dctn4 (dynactin 4)
- Dhx30 (DExH-box helicase 30)
- Dnajc9 (DnaJ heat shock protein family (Hsp40) member C9)
- Ecscr (endothelial cell surface expressed chemotaxis and apoptosis regulator)
- Epm2a (epilepsy, progressive myoclonic epilepsy, type 2 gene alpha)
- Fabp3 (fatty acid binding protein 3, muscle and heart)
- Fgf21 (fibroblast growth factor 21)
- Foxa2 (forkhead box A2)
- Frrs1 (ferric-chelate reductase 1)
- G0s2 (G0/G1 switch gene 2)
- Gfm1 (G elongation factor, mitochondrial 1)
- H1f10 (H1.10 linker histone)
- Hadh (hydroxyacyl-Coenzyme A dehydrogenase)
- Hadha (hydroxyacyl-CoA dehydrogenase trifunctional multienzyme complex subunit alpha)
- Hbs1l (Hbs1-like (S. cerevisiae))
- Hrh1 (histamine receptor H1)
- Dap (death-associated protein)
- Ift25 (intraflagellar transport 25)
- Insr (insulin receptor)
- Irs1 (insulin receptor substrate 1)
- Irs2 (insulin receptor substrate 2)
- Itga8 (integrin alpha 8)
- Kcnh3 (potassium voltage-gated channel, subfamily H (eag-related), member 3)
- Kdm3a (lysine (K)-specific demethylase 3A)
- Ldlr (low density lipoprotein receptor)
- Lep (leptin)
- Lepr (leptin receptor)
- Lgals7 (lectin, galactose binding, soluble 7)
- Lipa (lipase A, lysosomal acid type)
- Lipe (lipase E, hormone sensitive type)
- Lonrf3 (LON peptidase N-terminal domain and ring finger 3)
- Map3k1 (mitogen-activated protein kinase kinase kinase 1)
- Gck (glucokinase)
- Mc4r (melanocortin 4 receptor)
- Mgat4a (mannoside acetylglucosaminyltransferase 4, isoenzyme A)
- Msx1 (msh homeobox 1)
- Nadk2 (NAD kinase 2, mitochondrial)
- Ncor1 (nuclear receptor co-repressor 1)
- Neu2 (neuraminidase 2)
- Nfkb1 (nuclear factor of kappa light polypeptide gene enhancer in B cells 1, p105)
- Nmu (neuromedin U)
- Nos3 (nitric oxide synthase 3, endothelial cell)
- Npy1r (neuropeptide Y receptor Y1)
- Nucb2 (nucleobindin 2)
- Osmr (oncostatin M receptor)
- Pde3b (phosphodiesterase 3B, cGMP-inhibited)
- Pdk4 (pyruvate dehydrogenase kinase, isoenzyme 4)
- Pgrmc1 (progesterone receptor membrane component 1)
- Plin5 (perilipin 5)
- Plscr3 (phospholipid scramblase 3)
- Polr2h (polymerase (RNA) II (DNA directed) polypeptide H)
- Ppara (peroxisome proliferator activated receptor alpha)
- Pparg (peroxisome proliferator activated receptor gamma)
- Ppargc1b (peroxisome proliferative activated receptor, gamma, coactivator 1 beta)
- Prkaa2 (protein kinase, AMP-activated, alpha 2 catalytic subunit)
- Ralgapa1 (Ral GTPase activating protein, alpha subunit 1)
- Rpn2 (ribophorin II)
- Sar1b (secretion associated Ras related GTPase 1B)
- Cd36 (CD36 molecule)
- Sdha (succinate dehydrogenase complex, subunit A, flavoprotein (Fp))
- Sgms2 (sphingomyelin synthase 2)
- Syce1l (synaptonemal complex central element protein 1 like)
- Tbc1d4 (TBC1 domain family, member 4)
- Them5 (thioesterase superfamily member 5)
- THUMPD3-AS1
- Tlr2 (toll-like receptor 2)
- Trmt10a (tRNA methyltransferase 10A)
- Txnip (thioredoxin interacting protein)
- Ypel4 (yippee like 4)
- Zdhhc4 (zinc finger, DHHC domain containing 4)
- Zeb1 (zinc finger E-box binding homeobox 1)
- Zfp346 (zinc finger protein 346)
- Zfp637 (zinc finger protein 637)

Set: Increased Circulating Free Fatty Acids Level MP:0001554
